response to cisplatin
Arabidopsis thaliana, Gene Ontology annotations

Any process that results in a change in state or activity of a cell or an organism (in terms of movement, secretion, enzyme production, gene expression, etc.) as a result of a cisplatin stimulus.

Identifier: GO:0072718
Parent terms: is a response to chemical
Aspect: biological process
Evidence codes: IMP mutant phenotype

Genes annotated directly (3):
- AT5G13240 (transcription regulator): acts upstream of or within, IMP PMID:30293201
- EMB2757 (Transducin/WD40 repeat-like superfamily protein): involved in, IMP PMID:22345493
- SUV2 (protein dimerization): involved in, IMP PMID:28556304
